Disease: autosomal dominant intellectual developmental disorder 5
Species: Rattus norvegicus
Database: Rat Genome Database disease ontology annotations
Description: An autosomal dominant intellectual developmental disorder that has material basis in an autosomal dominant mutation of the SYNGAP1 gene on chromosome 6p21.32.
Identifier: DOID:0070035
Synonyms: autosomal dominant mental retardation 5; autosomal dominant non-syndromic intellectual disability 5; INTELLECTUAL DISABILITY, AUTOSOMAL DOMINANT 5; MRD5; SYNGAP1-RELATED CONDITION; SYNGAP1-RELATED DEVELOPMENTAL AND EPILEPTIC ENCEPHALOPATHY
Parent terms: is a autosomal dominant intellectual developmental disorder
Evidence codes: ISO sequence orthology

Genes annotated directly (1):
- Syngap1 (synaptic Ras GTPase activating protein 1): ISO from CTD; ISO from OMIM; ISO from ClinVar PMID:16199547
